BACH2 (BACH transcriptional regulator 2)
Homo sapiens, TFLink, small-scale evidence

Targets (3):
- BCL2 (BCL2 apoptosis regulator): chromatin immunoprecipitation assay, inferred by curator [GTRD, TRRUST]; PMID 18929412, 29087512, 27924024
- IL2 (interleukin 2): inferred by curator [IntAct_via_DoRothEA, TRRUST]; PMID 29087512, 18769450, 24234451
- XBP1 (X-box binding protein 1): chromatin immunoprecipitation assay, inferred by curator [ReMap, TRRUST]; PMID 29087512, 24821775, 29126285
